Relations of Homo sapiens UBTFL6 in curated interaction databases, through Pathway Commons

UBTFL6 interacts with IMMT (IntAct/BioGRID) [PMID 30021884].